Gene list: TG(16:0/18:3(9Z,12Z,15Z)/18:2(9Z,12Z))
Species: Homo sapiens
Database: Harmonizome dataset HMDB Metabolites of Enzymes
Link: http://www.hmdb.ca/metabolites/HMDB44486
Set type: metabolite
Association: protein-metabolite associations by manual literature curation
Measurement: association by literature curation

Genes (34):
LIPA APOC3 MGLL CEL MOGAT3 PLB1 PNPLA4 CPT1A DGAT1 CPT1B CETP APOE P4HB LIPF DGAT2 CPT2 CD36 LIPE PNLIPRP2 APOA5 APOA4 MOGAT1 APOB PNLIPRP1 PNPLA3
LIPG LIPC PNLIP SLC27A1 CES1 APOA1 MTTP MOGAT2 LPL
